perinuclear endoplasmic reticulum
Gallus gallus, Gene Ontology annotations

The portion of endoplasmic reticulum, the intracellular network of tubules and cisternae, that occurs near the nucleus. The lumen of the perinuclear endoplasmic reticulum is contiguous with the nuclear envelope lumen (also called perinuclear space), the region between the inner and outer nuclear membranes.

Identifier: GO:0097038
Synonyms: perinuclear ER
Parent terms: is a cellular anatomical structure; part of endoplasmic reticulum; part of perinuclear region of cytoplasm
Child terms with annotated genes: perinuclear endoplasmic reticulum lumen (1); perinuclear endoplasmic reticulum membrane (2)
Aspect: cellular component
Evidence codes: IBA biological aspect of ancestor; IEA electronic annotation

Genes annotated directly (7):
- OSBPL6 (oxysterol binding protein like 6): is active in, IBA | located in, IEA
- OSBP2 (oxysterol binding protein 2): is active in, IBA
- OSBP (oxysterol binding protein): is active in, IBA
- ADAM10 (ADAM metallopeptidase domain 10): located in, IEA
- OSBPL7 (oxysterol binding protein like 7): is active in, IBA | located in, IEA
- CAPN2 (calpain 2): located in, IEA
- OSBPL2 (oxysterol binding protein like 2): is active in, IBA

Further genes annotated to more specific terms (3):
CLU DGAT2 PIK3R1
